Organism: Homo sapiens
Source: miEAA, GO Annotations indirect mature

microRNAs (69):
hsa-miR-454-3p, hsa-miR-1233-5p, hsa-miR-1226-3p, hsa-miR-6780a-5p, hsa-miR-4695-5p, hsa-miR-6856-5p, hsa-miR-7160-5p, hsa-miR-152-3p, hsa-miR-2467-5p, hsa-miR-6773-3p, hsa-miR-7854-3p, hsa-miR-7162-3p, hsa-miR-1-3p, hsa-miR-1233-3p, hsa-miR-6799-5p, hsa-miR-3689c, hsa-miR-218-5p, hsa-miR-149-3p, hsa-miR-130a-3p, hsa-miR-4733-3p, hsa-miR-4478, hsa-miR-30a-5p, hsa-miR-6076, hsa-miR-1273h-5p, hsa-miR-6778-5p,
hsa-miR-6833-3p, hsa-miR-6884-5p, hsa-miR-6883-5p, hsa-miR-6779-5p, hsa-miR-6134, hsa-miR-30b-3p, hsa-miR-301b-3p, hsa-miR-6765-5p, hsa-miR-6817-3p, hsa-miR-3666, hsa-miR-330-5p, hsa-miR-3975, hsa-miR-16-5p, hsa-miR-215-3p, hsa-miR-6873-3p, hsa-miR-6807-5p, hsa-miR-3689b-3p, hsa-miR-133a-3p, hsa-miR-124-3p, hsa-miR-148b-3p, hsa-miR-148a-3p, hsa-miR-7106-5p, hsa-miR-130b-5p, hsa-miR-6785-5p, hsa-miR-4753-3p,
hsa-miR-7110-3p, hsa-miR-1825, hsa-miR-3188, hsa-miR-4768-5p, hsa-miR-6758-5p, hsa-miR-4728-5p, hsa-miR-1304-5p, hsa-miR-6894-5p, hsa-miR-485-5p, hsa-miR-4295, hsa-miR-3929, hsa-miR-3689a-3p, hsa-miR-130b-3p, hsa-miR-665, hsa-miR-6809-3p, hsa-miR-4712-3p, hsa-miR-6797-3p, hsa-miR-6879-3p, hsa-miR-301a-3p

microRNA set: glycolipid translocation (GO:0034203)
